# Glioma Stem Cell Program Activation

Organism: Homo sapiens
Source: Enrichr library Elsevier Pathway Collection
Set type: genes taking part in a curated pathway
Resource: http://www.transgene.ru/disease-pathways/

Genes (72):
ADAM17 AKT1 ASCL1 AXIN1 AXIN2 BMI1 BMP2 BMP4 BMP7 BMPR1A BMPR1B BMPR2 CCND1 CD44 CTNNB1 DKK1 DLL1 DVL1 EP300 EZH2 FOXM1 FRAT1 GLI1 GLI2 GLI3
GSK3B HGF IL6 IL6R IL6ST JAG1 JAK1 JAK2 KLF4 LEF1 LRP5 LRP6 MAML1 MET MSI1 MYC NANOG NES OLIG2 PDGFA PDGFB PDGFRA PDGFRB PDPK1 PEG3
PLAGL2 POU5F1 PROM1 PTCH1 RBPJ SHH SMAD1 SMAD2 SMAD3 SMAD4 SMAD5 SMAD9 SMO SOX2 SOX4 STAT3 TCF4 TCF7 TCF7L1 TGFB1 TGFBR1 WNT3A
